cellular response to freezing
Rattus norvegicus, Gene Ontology annotations

Any process that results in a change in state or activity of a cell (in terms of movement, secretion, enzyme production, gene expression, etc.) as a result of a freezing stimulus, temperatures below 0 degrees Celsius.

Identifier: GO:0071497
Parent terms: is a response to freezing; is a cellular response to cold
Aspect: biological process
Evidence codes: ISO sequence orthology

Genes annotated directly (1):
- Abraxas2 (abraxas 2, BRISC complex subunit): acts upstream of or within, ISO
